# neuromuscular process (GO:0050905)

Organism: Mus musculus
Source: miEAA, GO Annotations indirect mature

microRNAs (85):
mmu-let-7b-5p mmu-miR-100-5p mmu-miR-10b-5p mmu-miR-1187 mmu-miR-122-5p mmu-miR-124-3p mmu-miR-129-1-3p mmu-miR-129-2-3p mmu-miR-129-5p mmu-miR-132-3p mmu-miR-136-5p mmu-miR-139-3p mmu-miR-139-5p mmu-miR-149-5p mmu-miR-15a-5p mmu-miR-15b-5p mmu-miR-16-5p mmu-miR-181a-5p mmu-miR-181b-5p mmu-miR-1896 mmu-miR-1897-5p mmu-miR-1906 mmu-miR-1907 mmu-miR-1933-3p mmu-miR-194-5p
mmu-miR-195a-5p mmu-miR-203-5p mmu-miR-204-5p mmu-miR-22-3p mmu-miR-223-3p mmu-miR-24-3p mmu-miR-26a-5p mmu-miR-297a-5p mmu-miR-301b-3p mmu-miR-3057-5p mmu-miR-3074-2-3p mmu-miR-3087-3p mmu-miR-3089-5p mmu-miR-30e-5p mmu-miR-3102-3p mmu-miR-3106-5p mmu-miR-322-5p mmu-miR-324-3p mmu-miR-327 mmu-miR-329-3p mmu-miR-340-5p mmu-miR-3470b mmu-miR-3473c mmu-miR-3475-3p mmu-miR-34b-5p
mmu-miR-362-3p mmu-miR-362-5p mmu-miR-376b-3p mmu-miR-3961 mmu-miR-431-5p mmu-miR-450b-5p mmu-miR-466a-5p mmu-miR-466e-5p mmu-miR-466h-5p mmu-miR-466i-3p mmu-miR-466j mmu-miR-466m-5p mmu-miR-466n-5p mmu-miR-466p-5p mmu-miR-493-3p mmu-miR-497a-5p mmu-miR-511-5p mmu-miR-5110 mmu-miR-5114 mmu-miR-5133 mmu-miR-539-5p mmu-miR-541-5p mmu-miR-546 mmu-miR-669e-5p mmu-miR-669f-3p
mmu-miR-669m-5p mmu-miR-677-5p mmu-miR-687 mmu-miR-706 mmu-miR-743a-3p mmu-miR-743b-3p mmu-miR-743b-5p mmu-miR-7b-5p mmu-miR-99a-5p mmu-miR-99b-5p
